RPE reprogramming, dataset: b28403ea3d7579aa9161ed667e30f0bd
Homo sapiens, Enrichr library Enrichr Users Contributed Lists 2020

Set type: gene lists contributed by users
Resource: https://maayanlab.cloud/Enrichr

Genes (226):
AACS, AASS, ABCA5, ADRA2A, AFAP1L1, AKR1D1, ANGPTL4, ANXA11, ARHGEF3, ARRDC3, ASCL1, ATF3, AXIN2, B3GAT2, BAHD1, BEND3, BFSP1, BMF, BRCA2, BTG1, BTG2, CACNA1D, CACNA2D1, CCL4, CCL4L1,
CCL4L2, CCNG2, CD248, CD34, CDC14A, CDCA7L, CDH5, CDK6, CEBPB, CHL1, CHST1, CKB, CLIP4, COL1A1, COL4A1, COL6A2, COLEC12, CPEB1, CRIP1, CRYAA, CRYAB, CRYBA2, CRYBA4, CTTNBP2, CXCL14,
CXCR4, CYP26A1, CYP2U1, CYTL1, DACH1, DAW1, DBF4, DCN, DCTD, DGUOK, DIPK2B, DMRT3, DNM1, DOCK2, DOCK5, DOK5, E2F1, EDARADD, EDNRA, ELMOD3, EMILIN3, EOGT, EPB41L4A, EPS8, ETS1,
FAM124A, FAM43A, FANCF, FBLIM1, FBLN2, FBXO32, FDFT1, FEM1C, FLI1, FN1, FOCAD, FOS, FOXC2, FREM1, FSD1L, GADD45G, GALT, GINS1, GJC2, GOLGA5, GPR137B, GRIFIN, HELLS, HEY1, HIC1,
HMOX1, HSPA5, ID1, IFIH1, IRX1, JUN, KANK4, KCNG4, KCNJ13, KCTD9, KDR, KIAA0319, KLHL32, KRT24, LBH, LFNG, LLGL2, LMBRD2, LPL, LRRC56, MAFA, MAN2B2, MBOAT1, MC1R, MCC,
MCM2, MCM4, MCM5, MCPH1, MIB2, MICOS10-NBL1, MITF, MKRN2OS, MLLT3, MSANTD1, MSH3, MSH6, MTRF1L, NAPB, NBL1, NCKAP5, NEDD9, NMB, NMU, NREP, NTM, NTRK3, NUDT12, NUDT15, ORC6,
PALD1, PAM, PAPSS2, PCARE, PCMTD1, PCNA, PCNT, PCSK5, PHF2, PIEZO2, PITX1, PKIB, PKNOX2, PLA2G7, PLBD2, PLCD4, PLCG1, PLEKHM3, PODXL, POMT1, PRMT7, PRRX2, RAD54L, RARRES1, RBFOX2,
REEP1, RERG, RGS10, RIC3, RRM2, RS1, SEMA3G, SERPINE3, SESN3, SIMC1, SIX3, SLBP, SLC1A7, SLC39A12, SLC39A8, SLC44A1, SLC4A4, SLC4A7, SLCO4A1, SMTN, SNAI1, SOX18, SPACDR, SPOCK3, SPOPL,
ST7, STAMBP, STAT3, STRA6, STX17, SV2B, TAGLN, TBC1D24, TENM2, TENM4, TESC, TGFB2, TIMP3, TMEM132C, TMEM233, TMEM26, TNC, TRIM54, TRPM3, TTLL9, UAP1, UBE2J1, USP49, WDR76, WNK2,
YPEL5
